microRNA set: GO0090370 negative regulation of cholesterol efflux
Species: Mus musculus
Database: miEAA, miRWalk GO mature

microRNAs (6):
- mmu-miR-124-3p
- mmu-miR-425-5p
- mmu-miR-146a-5p
- mmu-miR-19b-3p
- mmu-miR-17-5p
- mmu-miR-149-5p
